Organism: Mus musculus
Source: miEAA, miRBase Seed family mature

microRNAs (1):
mmu-miR-7217-5p

microRNA set: ACUUGUA
